microRNA set: mRNA cap methyltransferase complex
Species: Homo sapiens
Database: miEAA, miRPathDB GO Cellular component mature

microRNAs (4):
hsa-miR-103a-3p, hsa-miR-15a-5p, hsa-miR-15b-5p, hsa-miR-195-5p
